microRNA set: centromeric DNA binding (GO:0019237)
Species: Mus musculus
Database: miEAA, GO Annotations indirect mature

microRNAs (6):
- mmu-miR-136-5p
- mmu-miR-150-5p
- mmu-miR-301b-3p
- mmu-miR-3110-5p
- mmu-miR-5125
- mmu-miR-5127
